Structure: abdominal tergite
Species: Drosophila melanogaster
Database: Alliance of Genome Resources curated wild-type expression
Description: The dorsal plate (sclerite) of an adult abdominal segment.
Identifier: FBbt:00004476
Parent terms: is a sclerite; is a dorsal ectoderm derivative; part of adult abdominal segment; part of adult external abdomen
Child terms with annotated genes: epiproct (2); epandrium (2); surstylus (4); cercus (15)

Genes expressed here (2):
- bi (bifid): (pupal stage P6, in situ reporter) PMID:23519069; (pharate adult stage P8, in situ reporter) PMID:23519069; 1 more
- e (ebony): (immature adult stage, RNA in situ) PMID:20019281

Further genes annotated to more specific terms (15):
18w Cyp49a1 Dll dsx elav Fhos Gmap Gr68a hry ine mthl1 NaCP60E Parp1 pit y
